Set: Bone dysplasia Moore type
Species: Homo sapiens
Database: Enrichr library Rare Diseases AutoRIF ARCHS4 Predictions
Set type: genes associated with a disease
Resource: https://amp.pharm.mssm.edu/geneshot/

Genes (200):
TPM4, P4HB, LRP10, CTNNA1, GTF3C1, MYO1C, TIMP2, FLII, EVC, ZDHHC5, GANAB, TMEM184B, FSCN1, TJP2, MEGF8, CLPTM1, LRP1, SUPT6H, LAMB2, MINK1, FBXL19, CYFIP1, MPRIP, LASP1, CEP170B,
SNX9, PRKCSH, HYOU1, CARM1, FAM168B, SLC39A7, CDC42BPB, MMP14, CHPF, GPR107, MYOF, NCOR2, RARG, MGAT4B, INTS1, KHSRP, CAPN1, GAA, GNA12, BCL9L, ATP2A2, MRC2, YAP1, FKBP10, SERPINB5,
SREBF2, DLST, CD81, SLC9A1, CENPB, MGAT1, SCAF1, GALNT2, TRAF7, GIPC1, TAOK2, TFE3, CAPNS1, SORBS3, NECTIN2, ILRUN, SURF4, APLP2, GPC1, PLXNA1, COL16A1, DAG1, ARHGEF11, HDLBP, RRBP1,
NOMO1, SEC61A1, SZRD1, EIF4G1, NACC1, PLCB3, TTYH3, SDC1, CTNND1, NAGLU, NUCB1, TMEM63B, CDH3, ABL1, ATN1, KRT5, PTK7, SBF1, PTPRK, MYH9, SNX33, BCAR1, MRGPRF, SKI, SPHK1,
GAS6, HS6ST1, TMBIM1, NECTIN1, CHMP4B, MYO1B, GJB3, MXRA8, TNS3, CIC, LAMB1, FAM20C, LMNA, PHRF1, PIP5K1C, SIRPA, WDR1, ISY1-RAB43, SHC1, SH3PXD2A, APP, DAPK3, DAB2IP, CKAP4, HTRA1,
TRIP10, RAB35, ZC3H7B, GRINA, SEPTIN9, FLNB, CD151, UPF1, COL17A1, KIF1C, VAV2, SERINC2, PTPN23, UBE2Z, ADAM9, LAMC1, SH3PXD2B, ITGB1, MYO1E, NOP9, YKT6, PPARD, CD276, LAMP1, ERF,
EXT2, RAD23B, GNB1, CNOT12, CLCN7, BLTP2, KIRREL1, ACTN4, NFE2L1, PLXNB2, KDM5C, RAB11FIP5, CHPF2, ITGB5, AP3D1, PI4K2A, ACTN1, PLEKHM2, FLNA, INF2, MLEC, MAP4, EPAS1, TBC1D9B, ANKRD52,
MICALL1, NIBAN2, PPP1R12C, COL18A1, NDST1, ABCC1, NBL1, SMG5, VAT1, SELENON, ATRN, LZTS2, SLC12A4, SDF4, SLC4A2, SERPINH1, PKM, A4GALT, MOGS, MAPKAPK2, SPSB1, ATXN7L3, CRTAP, PXDC1, PRRC2A
